Gene set: Protuberant Abdomen
Species: Homo sapiens
Database: Harmonizome dataset DisGeNET Gene-Phenotype Associations
Description: A thrusting or bulging out of the abdomen. (Human Phenotype Ontology, HP_0001538)
Link: https://www.disgenet.org/browser/0/1/0/C1854928
Set type: phenotype
Association: gene-phenotype associations curated from genetic association studies
Measurement: genetic association by data aggregation from genome-wide association and other genetic association studies

Genes (25):
- SMPD1 (sphingomyelin phosphodiesterase 1)
- IFT122 (intraflagellar transport 122)
- LIPA (lipase A, lysosomal acid type)
- PTH1R (parathyroid hormone 1 receptor)
- KMT2A (lysine methyltransferase 2A)
- GNPTAB (N-acetylglucosamine-1-phosphate transferase subunits alpha and beta)
- GBA1 (glucosylceramidase beta 1)
- SLC26A2 (solute carrier family 26 member 2)
- COL11A1 (collagen type XI alpha 1 chain)
- MTOR (mechanistic target of rapamycin kinase)
- G6PC1 (glucose-6-phosphatase catalytic subunit 1)
- INPPL1 (inositol polyphosphate phosphatase like 1)
- GNE (glucosamine (UDP-N-acetyl)-2-epimerase/N-acetylmannosamine kinase)
- VDR (vitamin D receptor)
- COL2A1 (collagen type II alpha 1 chain)
- IFT52 (intraflagellar transport 52)
- SLC37A4 (solute carrier family 37 member 4)
- NKX3-2 (NK3 homeobox 2)
- HNRNPK (heterogeneous nuclear ribonucleoprotein K)
- CYP27B1 (cytochrome P450 family 27 subfamily B member 1)
- COL11A2 (collagen type XI alpha 2 chain)
- BMPER (BMP binding endothelial regulator)
- CYP2R1 (cytochrome P450 family 2 subfamily R member 1)
- TRIP11 (thyroid hormone receptor interactor 11)
- SMARCAL1 (SNF2 related chromatin remodeling annealing helicase 1)
